Organism: Homo sapiens
Source: miEAA, GO Annotations indirect mature

microRNAs (58):
hsa-miR-6857-3p, hsa-miR-4735-3p, hsa-miR-4325, hsa-miR-4422, hsa-miR-139-5p, hsa-miR-26b-5p, hsa-miR-6080, hsa-miR-195-5p, hsa-miR-18a-5p, hsa-miR-26a-5p, hsa-miR-642b-3p, hsa-miR-335-5p, hsa-miR-548bb-3p, hsa-miR-330-5p, hsa-miR-4439, hsa-miR-5590-3p, hsa-miR-142-5p, hsa-miR-4513, hsa-miR-4457, hsa-miR-6888-5p, hsa-miR-18b-5p, hsa-miR-3611, hsa-miR-19b-3p, hsa-miR-103a-3p, hsa-miR-3136-5p,
hsa-miR-4668-5p, hsa-miR-15b-5p, hsa-miR-7-5p, hsa-miR-4502, hsa-miR-31-3p, hsa-miR-548ac, hsa-miR-642a-3p, hsa-miR-7158-3p, hsa-miR-4682, hsa-miR-1324, hsa-miR-6783-5p, hsa-miR-548z, hsa-miR-424-3p, hsa-miR-6835-3p, hsa-miR-3148, hsa-miR-3120-3p, hsa-miR-424-5p, hsa-miR-302f, hsa-miR-497-5p, hsa-miR-374a-5p, hsa-miR-548d-3p, hsa-miR-15a-5p, hsa-miR-548h-3p, hsa-miR-6838-5p, hsa-miR-340-5p,
hsa-miR-4266, hsa-miR-3646, hsa-miR-34a-3p, hsa-miR-199a-5p, hsa-miR-6855-3p, hsa-miR-4760-3p, hsa-miR-16-5p, hsa-miR-4282

microRNA set: negative regulation of relaxation of cardiac muscle (GO:1901898)
